GO term: mitochondrial tRNA methylation
Species: Homo sapiens
Database: Gene Ontology annotations
Description: The posttranscriptional addition of methyl groups to specific residues in a mitochondrial tRNA molecule.
Identifier: GO:0070901
Parent terms: is a tRNA methylation; is a mitochondrial tRNA modification
Aspect: biological process
Evidence codes: IBA biological aspect of ancestor; IDA direct assay; IEA electronic annotation; IMP mutant phenotype

Genes annotated directly (3):
- HSD17B10 (hydroxysteroid 17-beta dehydrogenase 10): involved in, IDA PMID:23042678; IDA PMID:25925575; IDA PMID:28888424
- TRMT10C (tRNA methyltransferase 10C, mitochondrial RNase P subunit): involved in, IDA PMID:23042678
- TRMT5 (tRNA methyltransferase 5): involved in, IMP PMID:26189817; IBA; IEA

Complexes and other annotated entities (1):
- Mitochondrial tRNA:m(1)R9 methyltransferase complex: involved in, IDA PMID:23042678
